Organism: Mus musculus (genes given as human orthologs)
Source: Harmonizome dataset MPO Gene-Phenotype Associations
Set type: phenotype
Association: gene-phenotype associations from phenotyping studies of knockout mice
Measurement: association by various assays depending on phenotype

Genes (8):
MSX1, FOXC1, ZIC2, LMX1A, PDGFRA, LUZP1, TMEM67, ARHGAP35

Gene list: abnormal roof plate morphology
any structural anomaly of the single row of specialized glial cells that occupies the dorsal midline of the developing neural tube along the entire anterior-posterior axis; the roof plate serves as a critical embryonic signaling center for the organization of dorsal neuronal cell types, and acts as a barrier preventing axons and cells migrating across the dorsal midline (Mammalian Phenotype Ontology, MP_0000923)
Link: http://www.informatics.jax.org/searches/Phat.cgi?id=MP:0000923
